formation of translation preinitiation complex
Gallus gallus, Gene Ontology annotations

The joining of the small ribosomal subunit, ternary complex, and mRNA.

Identifier: GO:0001731
Synonyms: formation of translation pre-initiation complex; translation preinitiation complex assembly
Parent terms: is a protein-RNA complex assembly; part of cytoplasmic translational initiation
Aspect: biological process
Evidence codes: IBA biological aspect of ancestor; IEA electronic annotation

Genes annotated directly (4):
- DHX29 (DExH-box helicase 29): involved in, IEA
- EIF2D (eukaryotic translation initiation factor 2D): involved in, IEA; IBA
- EIF2S3 (eukaryotic translation initiation factor 2 subunit gamma): involved in, IBA
- MTIF2 (mitochondrial translational initiation factor 2): involved in, IEA
